negative regulation of exocytosis (GO:0045920)
Homo sapiens, miEAA, GO Annotations indirect mature

microRNAs (173):
hsa-let-7a-5p, hsa-let-7b-5p, hsa-let-7c-5p, hsa-let-7d-5p, hsa-let-7e-5p, hsa-let-7f-5p, hsa-let-7g-5p, hsa-let-7i-5p, hsa-miR-100-3p, hsa-miR-1202, hsa-miR-122-5p, hsa-miR-1233-5p, hsa-miR-1253, hsa-miR-125a-3p, hsa-miR-1293, hsa-miR-130b-3p, hsa-miR-140-5p, hsa-miR-147a, hsa-miR-149-5p, hsa-miR-151a-5p, hsa-miR-153-3p, hsa-miR-181a-2-3p, hsa-miR-181a-5p, hsa-miR-181b-5p, hsa-miR-181c-5p,
hsa-miR-181d-5p, hsa-miR-193b-5p, hsa-miR-196a-5p, hsa-miR-196b-5p, hsa-miR-197-3p, hsa-miR-1973, hsa-miR-19b-3p, hsa-miR-221-3p, hsa-miR-2682-3p, hsa-miR-26b-5p, hsa-miR-299-3p, hsa-miR-30a-3p, hsa-miR-30a-5p, hsa-miR-30d-3p, hsa-miR-30e-3p, hsa-miR-3130-5p, hsa-miR-3135b, hsa-miR-3161, hsa-miR-3170, hsa-miR-3179, hsa-miR-3185, hsa-miR-3187-3p, hsa-miR-3194-5p, hsa-miR-329-3p, hsa-miR-329-5p,
hsa-miR-335-5p, hsa-miR-34b-3p, hsa-miR-34c-5p, hsa-miR-3606-5p, hsa-miR-3616-5p, hsa-miR-362-3p, hsa-miR-363-5p, hsa-miR-3663-5p, hsa-miR-3665, hsa-miR-3679-3p, hsa-miR-3692-3p, hsa-miR-3911, hsa-miR-3941, hsa-miR-3972, hsa-miR-4277, hsa-miR-4279, hsa-miR-4300, hsa-miR-4307, hsa-miR-4433a-5p, hsa-miR-4433b-5p, hsa-miR-4435, hsa-miR-4436b-5p, hsa-miR-4446-5p, hsa-miR-4458, hsa-miR-4464,
hsa-miR-4480, hsa-miR-4482-5p, hsa-miR-4483, hsa-miR-4487, hsa-miR-4491, hsa-miR-4500, hsa-miR-4505, hsa-miR-4539, hsa-miR-4640-5p, hsa-miR-4657, hsa-miR-4662a-5p, hsa-miR-4684-3p, hsa-miR-4701-5p, hsa-miR-4707-5p, hsa-miR-4716-5p, hsa-miR-4726-5p, hsa-miR-4748, hsa-miR-4755-3p, hsa-miR-4757-5p, hsa-miR-4781-3p, hsa-miR-4795-5p, hsa-miR-491-3p, hsa-miR-504-3p, hsa-miR-515-5p, hsa-miR-5189-3p,
hsa-miR-518a-5p, hsa-miR-5193, hsa-miR-5197-5p, hsa-miR-519d-5p, hsa-miR-519e-5p, hsa-miR-527, hsa-miR-539-5p, hsa-miR-548aw, hsa-miR-548s, hsa-miR-5587-3p, hsa-miR-5591-5p, hsa-miR-5695, hsa-miR-573, hsa-miR-574-5p, hsa-miR-5787, hsa-miR-584-3p, hsa-miR-588, hsa-miR-599, hsa-miR-600, hsa-miR-603, hsa-miR-6073, hsa-miR-6090, hsa-miR-6131, hsa-miR-626, hsa-miR-644a,
hsa-miR-6508-3p, hsa-miR-6509-3p, hsa-miR-6512-3p, hsa-miR-656-5p, hsa-miR-660-3p, hsa-miR-663b, hsa-miR-6720-5p, hsa-miR-6726-5p, hsa-miR-6744-3p, hsa-miR-6745, hsa-miR-6747-3p, hsa-miR-6748-5p, hsa-miR-6752-3p, hsa-miR-6756-5p, hsa-miR-6759-5p, hsa-miR-6763-3p, hsa-miR-6766-5p, hsa-miR-6768-5p, hsa-miR-6778-3p, hsa-miR-6778-5p, hsa-miR-6781-3p, hsa-miR-6791-3p, hsa-miR-6793-5p, hsa-miR-6801-3p, hsa-miR-6810-3p,
hsa-miR-6814-5p, hsa-miR-6827-5p, hsa-miR-6829-3p, hsa-miR-6836-3p, hsa-miR-6840-5p, hsa-miR-6843-3p, hsa-miR-6848-3p, hsa-miR-6849-3p, hsa-miR-6855-5p, hsa-miR-6864-5p, hsa-miR-6867-5p, hsa-miR-6870-3p, hsa-miR-6872-3p, hsa-miR-6876-3p, hsa-miR-6878-3p, hsa-miR-6890-5p, hsa-miR-7-5p, hsa-miR-7108-5p, hsa-miR-7515, hsa-miR-8081, hsa-miR-8485, hsa-miR-920, hsa-miR-98-5p
